Sparus aurata: curated Gene Ontology annotations
Source: UniProt-GOA
Evidence codes: EXP inferred from experiment; IMP mutant phenotype; ISS sequence or structural similarity; TAS traceable author statement

G protein-coupled opsin signaling pathway (biological process, GO:0016056)
- rho (Rhodopsin): involved in, ISS

absorption of visible light (biological process, GO:0016038)
- rho: involved in, ISS

alpha-linolenic acid metabolic process (biological process, GO:0036109)
- I3NL78 (acyl-CoA (8-3)-desaturase): involved in, IMP (has output all-cis-octadeca-6,9,12,15-tetraenoic acid; has input alpha-linolenic acid) PMID:15465674
- FD6D (acyl-CoA (8-3)-desaturase): involved in, IMP (has output all-cis-octadeca-6,9,12,15-tetraenoic acid; has input alpha-linolenic acid) PMID:15465674

cellular response to insulin stimulus (biological process, GO:0032869)
- bglap (Osteocalcin): involved in, ISS

glucose catabolic process (biological process, GO:0006007)
- GK (Phosphotransferase): involved in, ISS

glucose homeostasis (biological process, GO:0042593)
- il6 (Interleukin-6): involved in, ISS
- bglap: involved in, ISS
- GK: involved in, ISS

hepatocyte proliferation (biological process, GO:0072574)
- il6: involved in, ISS

interleukin-6-mediated signaling pathway (biological process, GO:0070102)
- il6: involved in, ISS

linoleic acid metabolic process (biological process, GO:0043651)
- I3NL78: involved in, IMP (has output gamma-linolenic acid; has input linoleic acid) PMID:15465674
- FD6D: involved in, IMP (has output gamma-linolenic acid; has input linoleic acid) PMID:15465674

liver regeneration (biological process, GO:0097421)
- il6: involved in, ISS

mRNA stabilization (biological process, GO:0048255)
- A8DPD9 (Glucagon / GIP / secretin / VIP family domain-containing protein): involved in, ISS

negative regulation of bone development (biological process, GO:1903011)
- bglap: involved in, ISS

negative regulation of gluconeogenesis (biological process, GO:0045721)
- GK: involved in, ISS

positive regulation of glycogen biosynthetic process (biological process, GO:0045725)
- GK: involved in, ISS

positive regulation of insulin secretion (biological process, GO:0032024)
- GK: involved in, ISS

positive regulation of receptor signaling pathway via STAT (biological process, GO:1904894)
- il6: involved in, ISS

prolactin secretion (biological process, GO:0070459)
- A8DPD9: involved in, ISS

regulation of glucagon secretion (biological process, GO:0070092)
- il6: involved in, ISS

regulation of insulin secretion (biological process, GO:0050796)
- il6: involved in, ISS

response to activity (biological process, GO:0014823)
- il6: involved in, ISS

response to estrogen (biological process, GO:0043627)
- TTR (Transthyretin): involved in, TAS PMID:21147258

thyroid hormone catabolic process (biological process, GO:0042404)
- dio3 (Thyroxine 5-deiodinase): involved in, ISS

transducin-mediated opsin signaling pathway (biological process, GO:0141190)
- rho: involved in, ISS

type B pancreatic cell proliferation (biological process, GO:0044342)
- bglap: involved in, ISS

unsaturated fatty acid biosynthetic process (biological process, GO:0006636)
- I3NL78: involved in, IMP (has output all-cis-octadeca-6,9,12,15-tetraenoic acid; has input alpha-linolenic acid; has output gamma-linolenic acid; has input linoleic acid) PMID:15465674; involved in, IMP (has input fatty acid 20:3; has output icosatetraenoic acid; has input (11Z,14Z)-icosadienoic acid; has output all-cis-icosa-8,11,14-trienoic acid) PMID:21571087
- FD6D: involved in, IMP (has output all-cis-octadeca-6,9,12,15-tetraenoic acid; has input alpha-linolenic acid; has output gamma-linolenic acid; has input linoleic acid) PMID:15465674; involved in, IMP (has input fatty acid 20:3; has output icosatetraenoic acid; has input (11Z,14Z)-icosadienoic acid; has output all-cis-icosa-8,11,14-trienoic acid) PMID:21571087

vascular endothelial growth factor production (biological process, GO:0010573)
- il6: involved in, ISS

endosome membrane (cellular component, GO:0010008)
- dio3: located in, ISS

extracellular region (cellular component, GO:0005576)
- il6: located in, ISS
- gnrh1 (Progonadoliberin-1): located in, ISS
- bglap: located in, EXP PMID:8567186
- gnrh3 (Progonadoliberin-3): located in, ISS
- gnrh2 (Progonadoliberin-2): located in, ISS

membrane (cellular component, GO:0016020)
- rho: located in, ISS

nucleus (cellular component, GO:0005634)
- esr1 (Estrogen receptor): located in, ISS

photoreceptor disc membrane (cellular component, GO:0097381)
- rho: located in, ISS

plasma membrane (cellular component, GO:0005886)
- dio3: located in, ISS
- rho: located in, ISS

11-cis retinal binding (molecular function, GO:0005502)
- rho: enables, ISS

ATP binding (molecular function, GO:0005524)
- GK: enables, ISS

D-glucose binding (molecular function, GO:0005536)
- GK: enables, ISS

G protein-coupled photoreceptor activity (molecular function, GO:0008020)
- rho: enables, ISS

S-(hydroxymethyl)glutathione dehydrogenase (NAD+) activity (molecular function, GO:0106322)
- P79896 (Alcohol dehydrogenase class-3): enables, ISS

S-(hydroxymethyl)glutathione dehydrogenase (NADP+) activity (molecular function, GO:0106321)
- P79896: enables, ISS

S-nitrosoglutathione reductase (NADH) activity (molecular function, GO:0080007)
- P79896: enables, ISS

acyl-CoA 6-desaturase activity (molecular function, GO:0016213)
- I3NL78: enables, IMP (has output gamma-linolenic acid; has input linoleic acid) PMID:15465674
- FD6D: enables, IMP (has output gamma-linolenic acid; has input linoleic acid) PMID:15465674

alcohol dehydrogenase (NAD+) activity (molecular function, GO:0004022)
- P79896: enables, ISS

fructose-bisphosphate aldolase activity (molecular function, GO:0004332)
- aldob (Fructose-bisphosphate aldolase B): enables, ISS

glucokinase activity (molecular function, GO:0004340)
- GK: enables, ISS

hormone activity (molecular function, GO:0005179)
- bglap: enables, ISS

nuclear receptor activity (molecular function, GO:0004879)
- thra1 (Thyroid hormone receptor alpha): enables, ISS

steroid binding (molecular function, GO:0005496)
- esr2 (Estrogen receptor beta): enables, ISS

structural constituent of bone (molecular function, GO:0008147)
- bglap: enables, ISS

thyroid hormone binding (molecular function, GO:0070324)
- thra1: enables, ISS

thyroxine 5-deiodinase activity (molecular function, GO:0033798)
- dio3: enables, ISS
